Organism: Mus musculus
Source: miEAA, miRBase Seed family mature

microRNAs (1):
mmu-miR-6541

microRNA set: ACAGGCA
